Organism: Caenorhabditis elegans
Source: Gene Ontology annotations
Aspect: molecular function
Evidence codes: IBA biological aspect of ancestor; IPI physical interaction

Genes annotated directly (2):
- num-1 (Numb-related protein 1;PID domain-containing protein): enables, IPI with pkc-3 PMID:11134024
- rog-1 (IRS-type PTB domain-containing protein): enables, IBA

GO term: transmembrane receptor protein tyrosine kinase adaptor activity
The binding activity of a molecule that brings together a transmembrane receptor protein tyrosine kinase and one or more other molecules, permitting them to function in a coordinated way.
Identifier: GO:0005068
Synonyms: transmembrane receptor protein tyrosine kinase adaptor protein activity
Parent terms: is a signaling receptor complex adaptor activity; is a receptor tyrosine kinase binding
